# erythrocyte development

Organism: Rattus norvegicus
Source: Gene Ontology annotations
Aspect: biological process
Evidence codes: IBA biological aspect of ancestor; IDA direct assay; IEA electronic annotation; ISO sequence orthology; ISS sequence or structural similarity

The process whose specific outcome is the progression of an erythrocyte over time, from its formation to the mature structure.

Genes annotated directly (7):
- Bpgm (bisphosphoglycerate mutase): acts upstream of or within, ISO | involved in, IDA PMID:6097373
- Dmtn (dematin actin binding protein): involved in, IEA; ISO
- ENSRNOG00000070249: involved in, IBA
- Gata1 (GATA binding protein 1): involved in, IEA; ISO
- Hbz (hemoglobin subunit zeta): involved in, IBA
- Lyar (Ly1 antibody reactive): involved in, ISS; ISO
- Med1 (mediator complex subunit 1): acts upstream of or within, ISO | involved in, ISS; IEA; ISO

Genes annotated directly: acts upstream of or within, ISO (18):
- Klf1 (KLF transcription factor 1)
- Cited2 (Cbp/p300 interacting transactivator with ED-rich tail 2)
- Adgrf5 (adhesion G protein-coupled receptor F5)
- Tmod3 (tropomodulin 3)
- Srf (serum response factor)
- Jmjd6 (jumonji domain containing 6, arginine demethylase and lysine hydroxylase)
- Slc4a1 (solute carrier family 4 member 1 (Diego blood group))
- Rhd (Rh blood group, D antigen)
- Adgrf4 (adhesion G protein-coupled receptor F4)
- Ank1 (ankyrin 1)
- G6pd (glucose-6-phosphate dehydrogenase)
- Rps6 (ribosomal protein S6)
- Slc11a2 (solute carrier family 11 member 2)
- Rhag (Rh-associated glycoprotein)
- Bcl6 (BCL6, transcription repressor)
- Arid4a (AT-rich interaction domain 4A)
- Sox6 (SRY-box transcription factor 6)
- Maea (macrophage erythroblast attacher, E3 ubiquitin ligase)

Genes annotated directly: involved in, ISO (4):
- Sh2b3 (SH2B adaptor protein 3)
- Slc25a40 (solute carrier family 25, member 40)
- Nckap1l (NCK associated protein 1 like)
- Abcb10 (ATP binding cassette subfamily B member 10)

Genes annotated directly: acts upstream of or within, ISO | involved in, IBA (6):
Hbb-b1, Hbbl1, Hbb-bt, Hbb-b2, Hba-a1, Hba-a2

Further genes annotated to more specific terms (15):
Bap1, Diaph3, Ercc2, Hdac6, Heatr3, Hemgn, Klf2, L3mbtl3, Nemp1, Pla2g10, Plek2, Rac1, Rac2, Tal1, Zbtb7a

Identifier: GO:0048821
Synonyms: RBC development; red blood cell development
Parent terms: is a myeloid cell development; part of erythrocyte differentiation
Child terms with annotated genes: erythrocyte maturation (18); enucleate erythrocyte development (8)
